inositol biosynthetic process (GO:0006021)
Mus musculus, miEAA, GO Annotations indirect mature

microRNAs (1):
- mmu-miR-9-5p
